branched-chain amino acid catabolic process (GO:0009083)
Danio rerio, FishEnrichr library GO Biological Process GeneRIF Predicted zscore

Set type: genes predicted for the term from their co-expression with genes already linked to it

Genes (102):
- rad21a (RAD21 cohesin complex component a)
- actl6a (actin like 6A)
- pcna (proliferating cell nuclear antigen)
- cdc25b (cell division cycle 25B)
- polr1d (RNA polymerase I and III subunit D)
- nolc1 (nucleolar and coiled-body phosphoprotein 1)
- sox11b (SRY-box transcription factor 11b)
- tbx16 (T-box transcription factor 16)
- ezh2 (enhancer of zeste 2 polycomb repressive complex 2 subunit)
- vangl2 (VANGL planar cell polarity protein 2)
- mthfd1b (methylenetetrahydrofolate dehydrogenase (NADP+ dependent) 1b)
- unga (uracil DNA glycosylase a)
- snai1a (snail family zinc finger 1a)
- foxi1 (forkhead box i1)
- selenoh (selenoprotein H)
- ajuba (ajuba LIM protein)
- metap2b (methionyl aminopeptidase 2b)
- cdk1 (cyclin dependent kinase 1)
- dtl (denticleless E3 ubiquitin protein ligase adapter)
- cdkn1ca (cyclin dependent kinase inhibitor 1Ca)
- gpc4 (glypican 4)
- rac1a (Rac family small GTPase 1a)
- eif4ebp3l (eukaryotic translation initiation factor 4E binding protein 3, like)
- fgf3 (fibroblast growth factor 3)
- utp25 (UTP25 small subunit processor component)
- aurka (aurora kinase A)
- sox3 (SRY-box transcription factor 3)
- mapk14a (mitogen-activated protein kinase 14a)
- aurkb (aurora kinase B)
- ruvbl2 (RuvB-like AAA ATPase 2)
- arf1 (ARF GTPase 1)
- gsc (goosecoid)
- smo (smoothened, frizzled class receptor)
- prim1 (DNA primase subunit 1)
- smad5 (SMAD family member 5)
- etv4 (ETS variant transcription factor 4)
- ctnna1 (catenin alpha 1)
- fbl (fibrillarin rRNA 2'-O-methyltransferase)
- lbr (lamin B receptor)
- rap1aa (RAP1A, member of RAS oncogene family a)
- nop10 (NOP10 ribonucleoprotein homolog (yeast))
- racgap1 (Rac GTPase activating protein 1)
- ddx39ab (DExD-box helicase 39Ab)
- prps1a (phosphoribosyl pyrophosphate synthetase 1A)
- tdgf1 (teratocarcinoma-derived growth factor 1)
- smarca4a (SWI/SNF related BAF chromatin remodeling complex subunit ATPase 4a)
- alcamb (activated leukocyte cell adhesion molecule b)
- wee1 (WEE1 G2 checkpoint kinase)
- cdt1 (chromatin licensing and DNA replication factor 1)
- ttk (ttk protein kinase)
- sox19a (SRY-box transcription factor 19a)
- ruvbl1 (RuvB-like AAA ATPase 1)
- dvl2 (dishevelled segment polarity protein 2)
- ybx1 (Y box binding protein 1)
- plrg1 (pleiotropic regulator 1)
- akap12b (A-kinase anchoring protein 12b)
- ccnd1 (cyclin D1)
- sec13 (SEC13 homolog, nuclear pore and COPII coat complex component)
- slc16a1b (solute carrier family 16 member 1b)
- ncaph (non-SMC condensin I complex, subunit H)
- prmt6 (protein arginine methyltransferase 6)
- nucleolin (nucleolin multifunctional protein)
- gar1 (GAR1 ribonucleoprotein)
- nusap1 (nucleolar and spindle associated protein 1)
- ddx27 (DEAD-box helicase 27)
- ctcf (CCCTC-binding factor (zinc finger protein))
- gspt1l (G1 to S phase transition 1, like)
- pou5f3 (POU domain, class 5, transcription factor 3)
- sae1 (SUMO1 activating enzyme subunit 1)
- hells (helicase, lymphoid specific)
- dld (deltaD)
- dkc1 (dyskerin pseudouridine synthase 1)
- pip5k1aa (phosphatidylinositol-4-phosphate 5-kinase, type I, alpha, a)
- vox (ventral homeobox)
- sall4 (spalt-like transcription factor 4)
- cdk2 (cyclin dependent kinase 2)
- ssrp1a (structure specific recognition protein 1a)
- hdac1 (histone deacetylase 1)
- tor1 (torsin family 1)
- hes3 (hes family bHLH transcription factor 3)
- pes1 (pescadillo ribosomal biogenesis factor 1)
- aspm (assembly factor for spindle microtubules)
- dpy30 (dpy-30 histone methyltransferase complex regulatory subunit)
- rarab (retinoic acid receptor, alpha b)
- snu13b (SNU13 homolog, small nuclear ribonucleoprotein b (U4/U6.U5))
- panx1a (pannexin 1a)
- stm (starmaker)
- kri1 (KRI1 homolog)
- asb11 (ankyrin repeat and SOCS box containing 11)
- elavl1a (ELAV like RNA binding protein 1a)
- prpf8 (pre-mRNA processing factor 8)
- dhfr (dihydrofolate reductase)
- apela (apelin receptor early endogenous ligand)
- slc43a1a (solute carrier family 43 member 1a)
- hspb1 (heat shock protein family B (small) member 1)
- cdx4 (caudal type homeobox 4)
- hcfc1a (host cell factor C1a)
- ror2 (receptor tyrosine kinase-like orphan receptor 2)
- cenpw (centromere protein W)
- ryk (receptor like tyrosine kinase)
- nog1 (noggin 1)
- id1 (inhibitor of DNA binding 1, HLH protein)
